GO term: transferrin receptor binding
Species: Macaca mulatta
Database: Gene Ontology annotations
Description: Binding to a transferrin receptor.
Identifier: GO:1990459
Parent terms: is a signaling receptor binding
Aspect: molecular function
Evidence codes: IBA biological aspect of ancestor; IEA electronic annotation

Genes annotated directly (1):
- HFE (homeostatic iron regulator): enables, IBA; IEA

Genes annotated directly: enables, IEA (10):
CD81 CHUK HJV IKBKB IKBKG RGMA SNX1 SNX2 SNX4 TF
